# G2/M transition of mitotic cell cycle

Organism: Gallus gallus
Source: Gene Ontology annotations
Aspect: biological process
Evidence codes: IBA biological aspect of ancestor; IDA direct assay; IEA electronic annotation; IMP mutant phenotype; ISS sequence or structural similarity

The mitotic cell cycle transition by which a cell in G2 commits to M phase. The process begins when the kinase activity of M cyclin/CDK complex reaches a threshold high enough for the cell cycle to proceed. This is accomplished by activating a positive feedback loop that results in the accumulation of unphosphorylated and active M cyclin/CDK complex.

Genes annotated directly (9):
- ARPP19 (cAMP regulated phosphoprotein 19): involved in, ISS
- CCNA2 (cyclin A2): involved in, IEA; ISS
- CDC25A (cell division cycle 25A): involved in, IBA; IEA
- CDK1 (cyclin dependent kinase 1): involved in, IMP PMID:11387221; IDA PMID:2188731; IBA
- CDK14 (cyclin dependent kinase 14): involved in, IBA; IEA
- ENSA (endosulfine alpha): involved in, ISS
- KHDRBS1 (KH RNA binding domain containing, signal transduction associated 1): involved in, IDA PMID:12163178
- MASTL (microtubule associated serine/threonine kinase like): involved in, IEA; ISS
- TPD52L1 (tumor protein D52-like 1): involved in, IBA; IEA; ISS

Genes annotated directly: involved in, IEA (11):
- ABCB1LA (ATP-binding cassette, sub-family B (MDR/TAP), member 1-like A)
- BRSK1 (BR serine/threonine kinase 2)
- FBXL15 (F-box and leucine rich repeat protein 15)
- FOXM1 (forkhead box M1)
- KDM8 (lysine demethylase 8)
- LATS1 (large tumor suppressor kinase 1)
- PLCB1 (phospholipase C beta 1)
- PLK1 (polo like kinase 1)
- TAF2 (TATA-box binding protein associated factor 2)
- USH1C (USH1 protein network component harmonin)
- USP22 (ubiquitin specific peptidase 22)

Genes annotated directly: involved in, IBA (5):
CDK10 CDK2 CDK3 CDK6 NEK2

Identifier: GO:0000086
Synonyms: mitotic G2/M transition
Parent terms: is a mitotic cell cycle phase transition; is a cell cycle G2/M phase transition
